camptodactyly-tall stature-scoliosis-hearing loss syndrome
Caenorhabditis elegans, Alliance of Genome Resources disease annotations

A syndrome characterized by camptodactyly, tall stature, scoliosis, and hearing loss that has material basis in partial loss of function in the FGFR3 gene on chromosome 4p16.

Identifier: DOID:0111160
Synonyms: camptodactyly, tall stature, and hearing loss syndrome; CATSHLS; CATSHL syndrome; FGFR3-RELATED CATSHL SYNDROME
Parent terms: is a autosomal genetic disease; is a bone development disease; is a syndrome; is a Hearing Loss; is a Congenital Hand Deformities
Evidence codes: IEA electronic annotation

Associated genes (1):
- egl-15 (Myoblast growth factor receptor egl-15;receptor protein-tyrosine kinase): implicated via orthology, IEA based on FGFR3 (Hsa), fgfr3 (Dre)
